Gene list: Lip and Oral Cavity Carcinoma
Species: Homo sapiens
Database: Enrichr library DisGeNET
Set type: genes associated with a disease
Resource: https://www.disgenet.org

Genes (472):
ABCB1, ABO, ACE, ADAM17, ADH1C, ADM, ADORA2B, AGER, AGR2, AICDA, AKR1A1, AKT1, AKT2, AKT3, ALCAM, ALDH1A1, ALOX5, AMACR, ANAPC10, ANGPTL3, ANKRD17, ANXA10, ANXA5, APC, APOBEC3A,
APP, AQP3, AR, ARHGAP24, ATM, AURKA, AVP, AXIN1, AXIN2, BAX, BBC3, BCAR1, BCL10, BCL2, BCL2L1, BCL2L2, BCL3, BECN1, BECN2, BID, BIRC5, BMI1, BMP5, BRAF, BTG3,
CA9, CARD10, CASP1, CASP3, CASP4, CASP7, CAT, CAV1, CCL2, CCL4, CCL5, CCN2, CCND1, CCNG2, CCR1, CCR2, CCR3, CCR5, CCR6, CD24, CD247, CD36, CD44, CD68, CD82,
CDC20, CDC25A, CDCA3, CDH1, CDK1, CDK2AP1, CDK4, CDKN1A, CDKN1B, CDKN1C, CDKN2A, CELF1, CEP55, CETN1, CIB1, CIB2, CIP2A, CLDN1, CLOCK, CNTN4, COL4A3, COMMD3-BMI1, CPB2, CRP, CRYAB,
CST6, CTHRC1, CTNNA1, CTNNB1, CTSB, CTSL, CTTN, CXCL12, CXCL8, CXCR4, CYGB, CYP1A1, CYP2A6, CYP2B6, CYP2E1, CYP4F3, DACH1, DCN, DCTN3, DDIT3, DEPDC1B, DICER1, DKK1, DLAT, DNAJB7,
DNMT3B, DPAGT1, DSP, DSPP, ECT2, EDNRB, EGF, EGFR, ELAVL1, EPHB2, ERBB2, ERCC2, ERCC6, ERG, ESM1, ETS1, ETV4, EXO1, EXOC3, EZH2, F3, FADS1, FAT1, FBLIM1, FHIT,
FHL1, FILIP1L, FN1, FOXI2, FOXM1, FOXN3, FOXO1, FOXP3, FRA11F, FST, FUT1, FUT2, GAA, GABPA, GADD45A, GBGT1, GBP1, GDF10, GNA12, GOPC, GORASP1, GPX1, GRHL2, GRIK2, GRM5,
GSR, GSTA1, GSTK1, GSTM1, GSTM2, GSTM3, GSTP1, GSTT1, HAS3, HAX1, HBP1, HGF, HIF1A, HMGB1, HMGCS2, HMOX1, HOXA10, HOXA9, HOXA@, HP, HPGDS, HPSE, HRAS, HSF1, HSP90AA1,
HSPA4, HTC2, HTRA3, ICAM1, IGF1, IGF2, IGF2-AS, IGF2R, IL10, IL13, IL18, IL1B, IL2, IL23A, IL23R, IL4, IL6, ING5, INS, ISG15, JAK2, KDM1A, KDM5B, KIF11, KIF4A,
KLF2, KLF4, KLF6, KLK13, KRT13, KRT5, LASP1, LCN2, LEP, LEPR, LGALS1, LGALS3BP, LIF, LIG4, LILRB1, LIMA1, LIN28B, LPAR3, LPCAT1, LSS, LTO1, MAK16, MALT1, MAP2K7, MAPK1,
MAPK12, MAPK14, MAPK3, MAPK6, MAPK8, MAU2, MBD2, MCL1, MDM2, MDM4, MGMT, MIEN1, MIR100, MIR127, MIR137, MIR142, MIR145, MIR146A, MIR203A, MIR205, MIR21, MIR211, MIR23A, MIR29A, MIR301A,
MIR31, MIR375, MIR494, MIR596, MIRLET7B, MLH1, MMP1, MMP11, MMP14, MMP2, MMP20, MMP25, MMP7, MMP9, MMRN1, MOK, MRC1, MSH2, MT-CO1, MT-CO2, MTHFR, MTNR1A, MTOR, MVD, MYC,
MYCL, MYO1B, N4BP2L1, NANS, NAT1, NAT2, NDRG1, NEDD8, NFE2L2, NFKB1, NFKBIA, NME4, NNMT, NOL3, NOTCH3, NPM1, NR1H2, NRBP1, OAS2, OAZ1, ODC1, OGG1, OPRM1, PAK1, PARP1,
PCBP2, PCNA, PCYT1A, PDCD4, PDPN, PENK, PER2, PHLDA1, PIK3CA, PIK3CB, PIK3CD, PIK3CG, PLAU, PLAUR, PLG, PLK1, PNO1, POFUT1, PPARA, PPARG, PPIG, PPP2R5A, PRDM14, PRDX1, PREX2,
PROM1, PRRT2, PSME3, PSPN, PTBP1, PTEN, PTGS1, PTGS2, PTPN11, PTPRJ, PTPRZ1, RAB25, RABGEF1, RAC1, RAD17, RAD21, RAP1A, RARB, RASGRF1, RASGRP3, RBMS3, RBMX, RBMXP1, RECK, RELA,
RET, RIN1, ROS1, RXRB, S100A1, S100A14, S100A2, S100A4, S100A9, S100B, SAI1, SAMD4A, SDF4, SEMA3C, SEMA6A, SERPINA13P, SERPINB1, SERPINB5, SERPINE1, SFRP2, SGCG, SGSM3, SHH, SIRT1, SIRT3,
SKP2, SLC12A9, SLC2A1, SLC6A4, SLC7A5, SLCO6A1, SLPI, SMAD3, SMAD4, SMARCA1, SMARCA4, SNTB1, SOD2, SOS1, SOX2, SP1, SPP1, SQSTM1, SRRM2, ST8SIA4, STAG2, STAT1, STOML2, SYT1, TACSTD2,
TAFAZZIN, TBC1D9, TERF2IP, TERT, TFRC, TGFA, TGFB1, TGFBR2, THBS2, THOP1, TKT, TLN1, TLR2, TLR9, TMEFF2, TMOD1, TNC, TNF, TNFRSF10D, TNFRSF1A, TNFRSF1B, TNFSF10, TNFSF11, TP53, TP63,
TP73, TSC1, TSPAN31, TWIST1, VEGFA, VEGFC, VIM, WARS1, WARS2, WIF1, WNK1, WNT1, WWOX, XPO1, XPR1, XRCC1, XRCC2, XRCC4, XRCC5, XRCC6, ZEB2, ZNF423
